Gene set: PMC8409653-pone.0247287.s009.xlsx-OASIS Associations 200714 15115-GENE CREB3L1
Species: Homo sapiens
Database: Enrichr library Rummagene transcription factors
Study: PMC8409653
Set type: gene sets mined from supplementary tables of open-access papers
Resource: https://rummagene.com/

Genes (15):
EDN3, PTGS1, NUDT12, PKIA, ADAMTS8, CELSR2, PKP4, OMA1, PSRC1, ATOH8, ALDH1B1, BABAM1, RNASE10, JAK2, MYO9B
